# sensitive to hydrostatic pressure

Organism: Schizosaccharomyces pombe
Source: PomBase single-locus phenotype annotations

A cell phenotype observed in the vegetative growth phase of the life cycle in which cells show increased sensitivity to hydrostatic pressure.

Genes whose perturbation gives this phenotype (1):
- nda3 (beta-1 tubulin): nda3-KM311 (amino_acid_mutation, Not assayed or wild type, cell growth assay) PMID:10418128

Identifier: FYPO:0003146
Synonyms: decreased growth during cellular response to hydrostatic pressure; decreased vegetative cell population growth during cellular response to hydrostatic pressure; hypersensitive to hydrostatic pressure; sensitive to hydrostatic pressure during vegetative growth
Parent terms: is a sensitive to stress during vegetative growth
